GO term: all-trans-retinol dehydrogenase (NADP+) activity
Species: Xenopus tropicalis
Database: Gene Ontology annotations
Description: Catalysis of the reaction: all-trans-retinol + NADP+ = all-trans-retinal + NADPH + H+.
Identifier: GO:0052650
Synonyms: NADP-retinol dehydrogenase activity
Parent terms: is a alcohol dehydrogenase (NADP+) activity
Aspect: molecular function
Evidence codes: IBA biological aspect of ancestor; IEA electronic annotation

Genes annotated directly (1):
- rdh13 (retinol dehydrogenase 13 (all-trans/9-cis)): enables, IEA; IBA

Genes annotated directly: enables, IEA (5):
- rdh20 (retinol dehydrogenase 20)
- rdh8 (retinol dehydrogenase 8)
- rdh10 (retinol dehydrogenase 10)
- rdh14 (retinol dehydrogenase 14)
- dhrs3 (dehydrogenase/reductase (SDR family) member 3)
